GO term: response to manganese ion
Species: Dictyostelium discoideum
Database: Gene Ontology annotations
Description: Any process that results in a change in state or activity of a cell or an organism (in terms of movement, secretion, enzyme production, gene expression, etc.) as a result of a manganese ion stimulus.
Identifier: GO:0010042
Synonyms: response to manganese
Parent terms: is a response to metal ion
Aspect: biological process
Evidence codes: IDA direct assay

Genes annotated directly (1):
- acaA (adenylate cyclase): involved in, IDA PMID:108168
